# maternal behavior

Organism: Rattus norvegicus
Source: Gene Ontology annotations
Aspect: biological process
Evidence codes: IDA direct assay; IEA electronic annotation; IEP expression pattern; IMP mutant phenotype; ISO sequence orthology

Female behaviors associated with the care and rearing of offspring.

Genes annotated directly (11):
- Avp (arginine vasopressin): involved in, IMP PMID:18955705; IEA
- Avpr1a (arginine vasopressin receptor 1A): involved in, IMP PMID:18640147
- Crhbp (corticotropin releasing hormone binding protein): involved in, IMP PMID:27368148
- Hcn1 (hyperpolarization-activated cyclic nucleotide-gated potassium channel 1): involved in, IEP PMID:16820024
- Mbd2 (methyl-CpG binding domain protein 2): acts upstream of or within, ISO | involved in, IEP PMID:25135974
- Npas1 (neuronal PAS domain protein 1): acts upstream of or within, ISO | involved in, IEA
- Npas3 (neuronal PAS domain protein 3): acts upstream of or within, ISO | involved in, IEA
- Oprk1 (opioid receptor, kappa 1): involved in, IDA PMID:22641418
- Oxt (oxytocin/neurophysin I prepropeptide): involved in, IDA PMID:18513132; IEA
- Oxtr (oxytocin receptor): involved in, IDA PMID:11606726; IMP PMID:18513132; IEA; ISO
- Pten (phosphatase and tensin homolog): involved in, ISO

Genes annotated directly: acts upstream of or within, ISO (9):
Dbh Nr3c1 Brinp1 Kalrn Prl Fev Gnaq Drd1 Crebrf

Identifier: GO:0042711
Synonyms: maternal behaviour
Parent terms: is a parental behavior
